Organism: Homo sapiens
Source: miEAA, NPInter mature

microRNAs (1):
- hsa-miR-106a-3p

microRNA set: RP11-382A20.2
